Gene set: 16273092-TableS1e
Species: Homo sapiens
Database: Harmonizome dataset GeneSigDB Published Gene Signatures
Study: PMID:16273092
Link: http://genesigdb.org/genesigdb/signaturedetail.jsp?signatureId=16273092-TableS1e
Set type: PubMedID
Association: gene-PubMedID associations by PubMedID of publication reporting gene signature
Measurement: association by data aggregation

Genes (83):
LARP4B WASHC4 MAPKAP1 FOXQ1 PNISR RPS11 SECISBP2 NEMF SCAF11 ARHGAP29 DYNC1H1 EPRS1 ASH1L MED31 AXIN2 KAZN KDM4B SRSF10 SORL1 SMG1 KHNYN DHX36 RPS19 TOP1 THOC2
CHD9 SBSPON QKI NCOA3 COL13A1 ZNF236 FGD6 ELF1 HIPK2 TMCC1 NRDC LATS2 ABI2 FAM120A SRSF6 RBM25 PIK3C2A TAF1D CLN8 GNG12 SCML1 RUNX2 COL8A2 PLEKHA1 TNFAIP3
PHACTR2 NR3C1 YTHDC1 PER1 ARL5A SMC3 ZNF703 PLAGL1 VCAN DDX52 KATNBL1 KRTAP2-3 FERMT1 ZMAT3 ZNF532 CBX3 LRBA PTHLH SREK1 URB1 FRYL FBXO11 IL1A LUZP1 DUSP5
BAMBI ATRX BOD1L1 RPL27A CYP24A1 NEK1 TRIM14 ANKRD12
